Gene group: Solute carrier family 51 (SLC51)
Species: Homo sapiens
Database: HGNC gene groups
Description: References: PMID:35901096.
Identifier: HGNC group 2274
Parent terms: subgroup of Solute carrier families (SLC)

Members (4):
SLC51A TMEM184A TMEM184B TMEM184C
